Organism: Bos taurus
Source: Gene Ontology annotations
Aspect: biological process
Evidence codes: IEA electronic annotation

Genes annotated directly (2):
- TPCN1 (two pore segment channel 1): involved in, IEA
- TPCN2 (two pore segment channel 2): involved in, IEA

Further genes annotated to more specific terms (5):
- PIKFYVE (phosphoinositide kinase, FYVE-type zinc finger containing)
- EPS15 (epidermal growth factor receptor pathway substrate 15)
- RNASEK (ribonuclease K)
- CAV2 (caveolin 2)
- SIGLEC1 (sialic acid binding Ig like lectin 1)

GO term: endocytosis involved in viral entry into host cell
Any endocytosis that is involved in the uptake of a virus into a host cell.
Identifier: GO:0075509
Synonyms: viral penetration via endocytosis followed by endosome disruption; virus endocytosis by host
Parent terms: is a symbiont entry into host cell
Child terms with annotated genes: receptor-mediated endocytosis of virus by host cell (6)
